Gene set: ESS1
Species: Homo sapiens
Database: Harmonizome dataset DepMap CRISPR Gene Dependency
Description: Endometrial Stromal Sarcoma cell line (Cancer Dependency Map)
Link: https://depmap.org/portal/cell_line/ACH-000913
Set type: cell line
Association: gene-cell line associations by sensitivity of cell line to gene knockdown
Measurement: relative cell proliferation

Genes (474):
SPRY4, TRIM26, AGER, ATAD3C, ORM1, PHLDA2, MSH6, PYCARD, BHLHE40, RASA3, H3C2, TRAF6, TSBP1, HEY2, SPRED1, DPH5, SLC35A4, FAM124B, TNS1, TOR1B, NCMAP, TNIP1, NHSL1, CDK13, DPH7,
ATAT1, GNL1, ETV7, NTMT1, NME1, ANAPC7, SMIM1, NPR1, SLC6A11, AZIN2, C15orf62, CTNND1, RALY, RAPGEF6, PRDM12, APOM, USP6NL, PNKD, NEK2, PRR3, PPIP5K2, TET3, NEU1, SLC17A2, TRIM23,
TIAL1, BOK, SEPTIN2, BIN1, MORF4L2, SRSF4, XBP1, CDH2, MSH2, MFAP4, NT5DC1, MARF1, KHDC1, MARK4, FSIP1, FARP2, OR9G1, OR10A3, NT5E, PDE7B, FHIP1B, PPP1CC, RBBP7, BMP8A, FBXL13,
KIFC3, MAP3K7, ALOX12B, SELENOH, TRMT2A, LRP12, KY, SS18L1, PCDHGB2, RBM34, FAF1, MST1R, LPCAT4, EPB41L2, KLC1, CCNE1, NPPC, GJC3, IKBKG, MINDY1, PBX2, SLC11A1, PCDHGA4, TFAP2A, CALHM4,
LAMA4, LYSMD2, DVL1, CHPF, ENG, LLGL1, TRIR, VMAC, NDUFAF2, OR2B6, EHMT1, MTCL2, TGIF1, MMP23B, CCNE2, HES7, ZC3H10, PHF14, NPBWR1, MRGPRX1, AIF1, SERPINA4, DNAAF19, APEX2, ZNF416,
TNFAIP3, PSMB10, TMEM203, CCDC25, CNTN2, SPAG9, FBXO24, VWA7, RUNDC3A, HEMK1, OR6S1, SYTL1, UBE2Q1, ZDHHC18, FAM53C, FAM167B, NT5C, PRDM16, RNF31, GRIN2B, CCDC74B, UBL7, GALR3, SHOX2, TOPORS,
RNASEL, PURA, PVR, ULK2, BIRC2, RIF1, ACTR5, PIK3R2, PEX5L, FAS, ARHGAP12, TAF4, LTK, KRT77, TMEM52, C5orf15, ZC3HAV1, MAPK1IP1L, NUTM2G, ZNF662, DDRGK1, RNASEH2B, UFSP2, LRG1, HNRNPR,
ALOXE3, GPATCH3, NFKB1, CFAP299, HYDIN, C6orf47, SH3TC2, MORN1, CXCR4, FIBCD1, MICALL1, RBM7, EGLN1, IL1RAPL1, DNAJC22, MPIG6B, UNC45A, TEX22, OR2T2, NSMF, CIART, CCDC13, IQSEC1, LSM14A, SLC38A12,
PTGER4, RNF185, ZNF106, CIP2A, COX19, PAK2, PRRC2C, BAG6, OR2S2, TMEM109, CORO2B, DUSP7, HLA-DPB1, IL13RA2, COL13A1, ENTPD3, RING1, CFAP92, TM2D3, DUSP8, ISG15, MARCHF7, LRWD1, MIB2, MED25,
OR4K17, ANKRD65, PF4, ATG101, EFEMP2, LUC7L2, MAP1LC3B2, GNPDA1, GDF5, ANKHD1, PMVK, GPRIN2, APBB3, FGFRL1, UBE2G2, DERL2, TMOD1, TBC1D10B, MFSD1, SPPL2A, TCF7L1, GPRC5B, CYB5R4, LIF, CLTCL1,
MSH5, SPEF1, RXFP1, SRSF9, LRRFIP1, CPNE9, SGTA, EPC2, KRT33A, LHX6, NUDT3, C22orf15, ZNF367, CD70, OR9I1, RNASEH2C, TXNDC17, SAMD11, MCAT, TGM4, DAXX, NGB, TGFB2, ZNF622, SMIM13,
ARX, RAB31, OR10H4, CTNNA1, KHDC4, CFAP206, GAGE12H, UGDH, PYY, TK1, RAB34, CRYGS, KHDRBS1, DAB2, OR52A5, BCKDHA, DCBLD1, ZBTB38, VWA5B2, RBP1, B3GAT2, E2F3, ANKRD52, NIPAL4, IL6R,
CCL4, CTDSPL2, UCHL5, FAM25A, CDK5RAP3, BSG, SPIDR, CHMP1B, BLOC1S2, APOA5, DSCC1, TLNRD1, CEP41, TRMT2B, TAX1BP3, FOXN3, SH3RF1, TAPBP, SLC38A9, MIEN1, SLC35B2, TPP1, DVL3, MARK2, PPM1K,
CDK10, OR8U1, ENPEP, MKLN1, VPS9D1, GBX1, HEATR3, PLA2G1B, P2RX3, LMCD1, EBI3, CLEC2L, SSX1, ZNF497, TEC, TMEM278, FAM131A, NAGA, CHTOP, CSRNP2, IL17RC, QTRT1, DIABLO, ATP2C1, ZC3HC1,
C3orf38, CLUH, NUP42, FBXO36, TMEM263, DPPA5, ZZZ3, EREG, SIPA1L2, EHHADH, GSX1, SYT3, FUBP1, RMI2, SLC50A1, CAMK2D, HBZ, PCCB, TOMM5, PLPPR3, TAGLN2, LCMT1, AMZ1, ING5, MGRN1,
ZNF468, TENT5B, H1-2, LRRC36, SAMD4B, OS9, RHBDL1, CHAMP1, CHDH, BBLN, SSX5, ARHGEF12, OR10V1, C1orf74, RDM1, ATG9A, AZGP1, BRK1, TRIM41, YTHDF2, ZSCAN16, POM121L2, IFT43, RNF207, CLK2,
GRPEL2, ANKRD40, UTP14C, CFL2, SLTM, TRAF2, LRRC74A, ZNF638, PSME3, COPRS, USP30, HID1, ANXA8L1, ATG12, TAS2R46, ZNF101, HIF1AN, SCAF4, ARHGAP11A, CIB2, NME2, PHF1, TCN2, STAG1, TMEM11,
MAK, DCAF10, DDX19A, AKIP1, PTPN2, RNPEP, NIPBL, PCYOX1, HM13, BCKDK, AARSD1, CDK5, CIRBP, TIGD2, HAGHL, HOXB9, DNAJB2, ANKRD42, MAP2K2, WBP2, EBPL, LDLR, DPRX, GRK2, MTFR2,
DPH2, SLC31A1, EXD1, BHMT2, KNG1, TAAR8, SMIM10, DEDD2, GON7, DXO, ZFX, CEL, AVP, RCC2, CHD2, CDA, MAP6D1, ZBTB9, CHST2, SLITRK3, WRNIP1, ZNRD2, GPR179, CORO1B
